Organism: Rattus norvegicus
Source: miEAA, miRWalk Organs mature

microRNAs (1):
- rno-let-7a-5p

microRNA set: Colon
